Phenotype: Submandibular lymph node enlargement
Species: Homo sapiens
Database: Human Phenotype Ontology gene annotations
Description: Increased size of the lymph nodes that are located beneath the mandible (lower jaw).
Identifier: HP:0033176
Synonyms: Submandibular lymphadenopathy
Parent terms: is a Lymphadenopathy

Genes with this phenotype in their diseases (1):
- SH3BP2 (SH3 domain binding protein 2): cherubism (OMIM:118400, 10/24)
